Set: adventitious root
Species: Homo sapiens
Database: Harmonizome dataset TISSUES Text-mining Tissue Protein Expression Evidence Scores
Description: A root growing from a location other than the underground, descending portion of the axis of a plant, as from a stem or leaf. (BRENDA Tissue and Enzyme Source Ontology, BTO_0005273)
Set type: tissue
Association: protein-tissue associations from automated text-mining of biomedical literature
Measurement: association by text-mining

Genes (66):
- TTC1 (tetratricopeptide repeat domain 1)
- ABT1 (activator of basal transcription 1)
- NLRC3 (NLR family CARD domain containing 3)
- SQLE (squalene epoxidase)
- LARS1 (leucyl-tRNA synthetase 1)
- GUSB (glucuronidase beta)
- APC2 (APC regulator of Wnt signaling pathway 2)
- RNMT (RNA guanine-7 methyltransferase)
- MAT1A (methionine adenosyltransferase 1A)
- RPS16 (ribosomal protein S16)
- FDFT1 (farnesyl-diphosphate farnesyltransferase 1)
- RB1 (RB transcriptional corepressor 1)
- RPL32 (ribosomal protein L32)
- PLEKHB1 (pleckstrin homology domain containing B1)
- RNASET2 (ribonuclease T2)
- TECR (trans-2,3-enoyl-CoA reductase)
- SPX (spexin hormone)
- CNGB1 (cyclic nucleotide gated channel subunit beta 1)
- SRM (spermidine synthase)
- PPCS (phosphopantothenoylcysteine synthetase)
- KLHL2 (kelch like family member 2)
- RING1 (ring finger protein 1)
- HMOX1 (heme oxygenase 1)
- ATN1 (atrophin 1)
- ACO1 (aconitase 1)
- PTPRN2 (protein tyrosine phosphatase receptor type N2)
- WIPF2 (WAS/WASL interacting protein family member 2)
- MYB (MYB proto-oncogene, transcription factor)
- CRYGD (crystallin gamma D)
- ADH1A (alcohol dehydrogenase 1A (class I), alpha polypeptide)
- RUNX1T1 (RUNX1 partner transcriptional co-repressor 1)
- PTGDR (prostaglandin D2 receptor)
- DECR1 (2,4-dienoyl-CoA reductase 1)
- CA7 (carbonic anhydrase 7)
- PAOX (polyamine oxidase)
- RHAG (Rh associated glycoprotein)
- CCNB1 (cyclin B1)
- PRODH (proline dehydrogenase 1)
- AXIN2 (axin 2)
- HMGA1 (high mobility group AT-hook 1)
- DCXR (dicarbonyl and L-xylulose reductase)
- PITX1 (paired like homeodomain 1)
- TP63 (tumor protein p63)
- HMX1 (H6 family homeobox 1)
- ZKSCAN7 (zinc finger with KRAB and SCAN domains 7)
- CNOT2 (CCR4-NOT transcription complex subunit 2)
- PPIG (peptidylprolyl isomerase G)
- AMD1 (adenosylmethionine decarboxylase 1)
- CAT (catalase)
- SUCLG2 (succinate-CoA ligase GDP-forming subunit beta)
- CHRFAM7A (CHRNA7 (exons 5-10) and FAM7A (exons A-E) fusion)
- AANAT (aralkylamine N-acetyltransferase)
- GUCY2C (guanylate cyclase 2C)
- SERPINB6 (serpin family B member 6)
- NPR1 (natriuretic peptide receptor 1)
- G6PD (glucose-6-phosphate dehydrogenase)
- SOD2 (superoxide dismutase 2)
- ATR (ATR checkpoint kinase)
- CA1 (carbonic anhydrase 1)
- SLC35A2 (solute carrier family 35 member A2)
- TUBA1A (tubulin alpha 1a)
- COL18A1 (collagen type XVIII alpha 1 chain)
- CTSC (cathepsin C)
- TPO (thyroid peroxidase)
- AIF1 (allograft inflammatory factor 1)
- CSN1S1 (casein alpha s1)
